positive regulation of autophagosome-lysosome fusion
Sus scrofa, Gene Ontology annotations

Any process that activates or increases the rate which autophagosomes fuse with a vacuole (yeast) or lysosome (e.g. mammals and insects).

Identifier: GO:0160177
Parent terms: is a positive regulation of vesicle fusion
Regulates: positively regulates autophagosome-lysosome fusion
Aspect: biological process
Evidence codes: IEA electronic annotation

Genes annotated directly (1):
- ZNRF2 (zinc and ring finger 2): involved in, IEA
